Organism: Mus musculus
Source: miEAA, miRTarBase mature

microRNAs (2):
mmu-miR-324-3p mmu-miR-340-5p

microRNA set: Ppapdc1b
